Organism: Homo sapiens
Source: Enrichr library GWAS Catalog 2025
Set type: genes mapped to variants associated with a trait
Resource: https://www.ebi.ac.uk/gwas

Genes (40):
- ABCA13 (ATP binding cassette subfamily A member 13)
- ADAMTS2 (ADAM metallopeptidase with thrombospondin type 1 motif 2)
- AFF3 (ALF transcription elongation factor 3)
- ALDH3A1 (aldehyde dehydrogenase 3 family member A1)
- BMP3 (bone morphogenetic protein 3)
- CASS4 (Cas scaffold protein family member 4)
- CDH13 (cadherin 13)
- CEACAM4 (CEA cell adhesion molecule 4)
- CHD6 (chromodomain helicase DNA binding protein 6)
- CLSTN2 (calsyntenin 2)
- CPM (carboxypeptidase M)
- DLGAP2 (DLG associated protein 2)
- DOCK4 (dedicator of cytokinesis 4)
- EGFR (epidermal growth factor receptor)
- EML6 (EMAP like 6)
- FMNL2 (formin like 2)
- GCNT7 (glucosaminyl (N-acetyl) transferase family member 7)
- GPC5 (glypican 5)
- HERC2 (HECT and RLD domain containing E3 ubiquitin protein ligase 2)
- IFT54 (intraflagellar transport 54)
- JAKMIP3 (Janus kinase and microtubule interacting protein 3)
- LVRN (laeverin)
- MAEL (maelstrom spermatogenic transposon silencer)
- MFF (mitochondrial fission factor)
- MPDZ (multiple PDZ domain crumbs cell polarity complex component)
- MYO1G (myosin IG)
- NLN (neurolysin)
- NPLOC4 (NPL4 homolog, ubiquitin recognition factor)
- NRG1 (neuregulin 1)
- NRXN1 (neurexin 1)
- PCDH7 (protocadherin 7)
- RBFOX1 (RNA binding fox-1 homolog 1)
- SFRP1 (secreted frizzled related protein 1)
- SGSM1 (small G protein signaling modulator 1)
- SNX16 (sorting nexin 16)
- STIM2 (stromal interaction molecule 2)
- TENM2 (teneurin transmembrane protein 2)
- TOX (thymocyte selection associated high mobility group box)
- TRIM42 (tripartite motif containing 42)
- ZC3H11B (zinc finger CCCH-type containing 11B)

Gene list: REFRACTIVE ASTIGMATISM
